# isoprenoid biosynthetic process

Organism: Nakaseomyces glabratus CBS 138
Source: Gene Ontology annotations
Aspect: biological process
Evidence codes: IEA electronic annotation

The chemical reactions and pathways resulting in the formation of an isoprenoid compound, isoprene (2-methylbuta-1,3-diene) or compounds containing or derived from linked isoprene (3-methyl-2-butenylene) residues.

Genes annotated directly: acts upstream of or within, IEA (7):
- ERG13 (hydroxymethylglutaryl-CoA synthase)
- CAGL0J06952g
- CAGL0F03861g
- CAGL0H05269g
- HMG1 (hydroxymethylglutaryl-CoA reductase (NADPH) HMG1)
- CAGL0C03630g
- CAGL0C04257g

Further genes annotated to more specific terms (1):
ERG7

Identifier: GO:0008299
Synonyms: isoprenoid anabolism; isoprenoid biosynthesis; isoprenoid formation; isoprenoid synthesis
Parent terms: is a isoprenoid metabolic process; is a lipid biosynthetic process
Child terms with annotated genes: isopentenyl diphosphate biosynthetic process (2); terpenoid biosynthetic process (1)
